# TNK1

Organism: Homo sapiens
Source: miEAA, NPInter mature

microRNAs (6):
- hsa-miR-16-1-3p
- hsa-miR-29c-3p
- hsa-miR-3126-3p
- hsa-miR-361-3p
- hsa-miR-487a-3p
- hsa-miR-875-3p
